# abnormal synaptic vesicle number

Organism: Mus musculus (genes given as human orthologs)
Source: Harmonizome dataset MPO Gene-Phenotype Associations
Set type: phenotype
Association: gene-phenotype associations from phenotyping studies of knockout mice
Measurement: association by various assays depending on phenotype

anomaly in the number of the small, membrane bound sacs that contain various neurotransmitter molecules that are concentrated at pre-synaptic membranes and release the neurotransmitters by fusion of these vesicles with the presynaptic membrane, followed by exocytosis of their contents (Mammalian Phenotype Ontology, MP_0004792)

Genes (29):
- DNAJC6 (DnaJ heat shock protein family (Hsp40) member C6)
- STX1A (syntaxin 1A)
- BSN (bassoon presynaptic cytomatrix protein)
- NBEA (neurobeachin)
- NEDD4 (NEDD4 E3 ubiquitin protein ligase)
- SYN2 (synapsin II)
- KIF1B (kinesin family member 1B)
- FGFR2 (fibroblast growth factor receptor 2)
- CACNG2 (calcium voltage-gated channel auxiliary subunit gamma 2)
- GDI1 (GDP dissociation inhibitor 1)
- PCDH17 (protocadherin 17)
- SYDE1 (synapse defective Rho GTPase activating protein 1)
- STX1B (syntaxin 1B)
- SLC17A6 (solute carrier family 17 member 6)
- FGF22 (fibroblast growth factor 22)
- SLC17A7 (solute carrier family 17 member 7)
- STON2 (stonin 2)
- PCLO (piccolo presynaptic cytomatrix protein)
- MADD (MAP kinase activating death domain)
- TNR (tenascin R)
- UNC13A (unc-13 homolog A)
- PFN2 (profilin 2)
- MAP6 (microtubule associated protein 6)
- CAMK2A (calcium/calmodulin dependent protein kinase II alpha)
- FGF7 (fibroblast growth factor 7)
- ERC2 (ELKS/RAB6-interacting/CAST family member 2)
- KIF1A (kinesin family member 1A)
- MECP2 (methyl-CpG binding protein 2)
- DNM1 (dynamin 1)

Link: http://www.informatics.jax.org/searches/Phat.cgi?id=MP:0004792
